Disease: clear cell adenocarcinoma
Species: Danio rerio
Database: Alliance of Genome Resources disease annotations
Description: An adenocarcinoma that derives from epithelial cells which have clear cytoplasm.
Identifier: DOID:4468
Synonyms: clear cell adenocarcinomas; malignant mesonephroma; mesonephric adenocarcinoma; mesonephroid clear cell carcinoma; water-clear cell adenocarcinoma; water-clear cell carcinoma
Parent terms: is a adenocarcinoma; is a Mesonephroma
Evidence codes: IEA electronic annotation

Associated genes (3):
- cbx7a (chromobox 7a): marker via orthology, IEA based on CBX7 (Hsa)
- cbx7b (chromobox 7b): marker via orthology, IEA based on CBX7 (Hsa)
- daxx (death domain associated protein): marker via orthology, IEA based on DAXX (Hsa)
